Organism: Bos taurus
Source: Gene Ontology annotations
Aspect: molecular function
Evidence codes: IBA biological aspect of ancestor; IEA electronic annotation; ISS sequence or structural similarity

Genes annotated directly (4):
- GGT1 (gamma-glutamyltransferase 1): enables, IEA; IBA
- GGT5 (gamma-glutamyltransferase 5): enables, IEA
- GGT6 (gamma-glutamyltransferase 6): enables, IEA; ISS
- GGT7 (gamma-glutamyltransferase 7): enables, IEA; ISS; IBA

GO term: glutathione gamma-glutamate hydrolase
Catalysis of the reaction: glutathione + H2O = L-cysteinylglycine + L-glutamate.
Identifier: GO:0036374
Synonyms: glutathione hydrolase activity
Parent terms: is a omega peptidase activity; is a threonine-type peptidase activity
